GO term: positive regulation of engulfment of apoptotic cell
Species: Sus scrofa
Database: Gene Ontology annotations
Description: Any process that activates or increases the frequency, rate or extent of engulfment of apoptotic cell.
Identifier: GO:1901076
Synonyms: positive regulation of engulfment of apoptotic cell corpse; positive regulation of engulfment of cell corpse; up regulation of engulfment of apoptotic cell; up regulation of engulfment of apoptotic cell corpse; up regulation of engulfment of cell corpse; up-regulation of engulfment of apoptotic cell
Parent terms: is a positive regulation of phagocytosis, engulfment; is a regulation of engulfment of apoptotic cell; is a positive regulation of apoptotic cell clearance
Regulates: positively regulates engulfment of apoptotic cell
Aspect: biological process
Evidence codes: IEA electronic annotation

Genes annotated directly (1):
- TREM2 (triggering receptor expressed on myeloid cells 2): involved in, IEA
